Relations of Saccharomyces cerevisiae MTF2 in curated interaction databases, through Pathway Commons

MTF2 interacts with ADH3 (IntAct/BioGRID) [PMID 16429126]; CCR4 (BioGRID) [PMID 29158339]; RPL27A (IntAct) [PMID 16429126]; SSA2 (IntAct) [PMID 16429126]; VAC14 (IntAct/BioGRID) [PMID 11283351, 18719252].